Organism: Homo sapiens
Source: DSigDB
Evidence: PubChem bioassay activity

Targets (6):
- EHMT2 (euchromatic histone lysine methyltransferase 2): Potency 2.2387 uM; Potency 31.6228 uM
- PPARG (peroxisome proliferator activated receptor gamma)
- TSHR (thyroid stimulating hormone receptor): Potency 39.8107 uM
- NFE2L2 (NFE2 like bZIP transcription factor 2): Ratio Potency (uM) 18.8322 uM; Potency 54.0951 uM
- ESR1 (estrogen receptor 1): Potency 0.0952 uM; Potency 6.6824 uM; Ratio Potency (uM) 23.8911 uM
- NR3C1 (nuclear receptor subfamily 3 group C member 1): Potency 43.353 uM

Compound: lonidamine
